Organism: Homo sapiens
Source: Gene Ontology annotations
Aspect: molecular function
Evidence codes: NAS non-traceable author statement

Genes annotated directly (1):
- KIR2DS5 (killer cell immunoglobulin like receptor, two Ig domains and short cytoplasmic tail 5): enables, NAS PMID:8662091

GO term: HLA-C specific inhibitory MHC class I receptor activity
Combining with a MHC class I molecule of the HLA-C subclass to mediate signaling that inhibits activation of a lymphocyte.
Identifier: GO:0030110
Parent terms: is a inhibitory MHC class I receptor activity
